# DDX5 (DEAD-box helicase 5) (part 2 of 2)

Organism: Homo sapiens
Source: TFLink, small- and large-scale evidence

Targets, continued:
BRD4, DRC2, UBE3B, OSMR, BNIP3, DGUOK, NUDT17, TSR1, SMG6, DR1, TOR1A, FPGS, NR2C2, NANOS1, VCPIP1, CYP20A1, VAMP4, PRDX1, SCNN1A, KCNQ2, ZNF687, FAM168A, DNAAF5, ALPK2, HMGN2,
RSAD2, SNF8, HNRNPD, AVEN, AMN, RSRC1, ATCAY, BRIX1, RBBP6, PTPN21, RLF, ISOC2, CLPS, RPS3, KIAA0513, SCUBE1, SLC25A17, CST6, PIGG, WDR25, OCIAD1, PALM, RNF24, CREBBP, AMBRA1,
PHF23, MAPRE3, ZBTB4, PODXL, TRIM34, RSF1, ZNF318, INVS, DDX52, FAM217B, HCRTR1, LYSMD4, ILK, SNX15, MRPL36, URGCP, EHMT1, SLCO4A1, REV3L, HAPLN2, USP7, DNM1, MRPS31, IL4R, PRMT2IP,
DENND4C, CHD2, PLCB3, MFHAS1, GLCCI1, SLC35D4, YEATS2, IL31, SHANK2, NAE1, NDFIP2, LHX3, RETREG2, DNAJC30, CDH4, NIT1, LHX5, HMX1, TRUB1, TEKT2, CRYGC, DDX55, SLC38A2, ANO8, TMEFF2,
APOLD1, SYT14, DLL4, MARK4, ADAT3, INCA1, FAM78A, ESRRA, DYRK1A, ACBD4, PLK3, ADAMTS14, TRIM75, QDPR, MLXIP, CFAP99, TCEA1, FBH1, IDH2, SETD1B, ZNF593, LATS2, LOC102723971, NAPRT, PIM3,
AIFM2, RPL4, TM9SF1, ANKLE2, TAS2R39, RCVRN, EGFR, DPPA3, LTO1, CEP57, EIF4A3, ZNF653, RBM15B, SPIRE2, GALNT7, PPP5D1P, CTTN, JARID2, TPPP3, YWHAZ, FNBP1L, KREMEN2, RNPC3, ZNF232, RPS6,
SNAP47, ADCY7, SRPRA, TULP4, ATG2A, RBBP5, N4BP2, SUPT5H, REPS1, ODF2, SLC44A2, PPP1R3C, ETFBKMT, PRSS8, FAM110B, PTPN18, DIP2A, LCN12, TET3, ATP8A2, MYORG, MARCHF4, ISG20L2, KCNS2, SUSD1,
BLTP3A, TBCK, TGIF1, ZNF260, PCBP1, TCF12, ZNF747, DNTTIP1, FHIP2B, PLEKHH2, MPHOSPH10, TCFL5, NDUFA8, CEP350, RITA1, TM9SF2, RAB5B, SRSF10, GLG1, PYROXD1, GRHL1, HNRNPA1, YARS1, DPH7, CC2D1B,
LSM14A, TBX6, THAP1, GPATCH3, EMC4, MRPL34, CIRBP, ZNF579, ACSL3, DNAAF1, ZNF496, LSM12, PRPSAP1, WASL, MAN1B1, MDM2, B4GALT2, RPS14, VRTN, TAF6L, LIPK, GPD2, CORO2A, METRN, PBX3,
IGFBP1, TUBGCP2, RPS21, ABT1, GDF5, ERBIN, TRAPPC5, MEGF9, ZMIZ1, CPSF2, ASPH, GSK3A, AP4M1, FCHO2, CKS1B, AHNAK, HCFC1, RGS10, PTPRN2, CKLF-CMTM1, OTOR, CDC16, ARPC1B, FBXL7, PLA2G15,
TELO2, F3, RSBN1, SYNGR1, CALCR, LAMC3, CAV1, MLLT1, PTK2, CLTC, RBM34, NR2F6, ZNF575, ZBTB8A, ADCK2, HPCAL1, HYAL2, SMARCC2, PAXX, IGF2BP2, TTC7B, RAI1, AGRN, TBL2, SBK1,
FRMPD1, SLC44A1, KNDC1, DENND1A, TUT7, TXNRD3, FRAT1, MIGA2, PTPRG, TMEM120B, PRR34, KIF21A, VAV2, ACVR1, FRRS1L, SLC12A7, ZC3H12C, SMNDC1, IGF2, CLNS1A, TSPAN7, R3HCC1, CAMLG, WDR91, NFAT5,
NEIL1, DPM2, ITGB3BP, TSEN54, PPP2CB, PCED1B, PPM1H, FAM209A, C19orf53, VWF, RAB7B, ANKRD28, DOCK6, VPS29, RIPK1, LZTS2, SLC20A2, HSP90B1, HP, TXNDC5, ELFN1, TRIO, SFTPC, UCHL5, CATSPER3,
TMEM268, RHOF, KIF1B, RNF169, PAPPA2, FZR1, STRN3, PAQR4, THSD4, RHPN2, PIWIL4, CNGB1, PIDD1, CEP135, MCCC1, TAF5L, SP5, ATF6, BBIP1, RBM38, PKNOX1, SLCO1B3, FLNA, TENT5B, NTHL1,
DDRGK1, PTCD1, TXNDC9, PTOV1, CDH24, GATM, TOR4A, PRAF2, FCER1G, MELK, CMC2, PLEKHH3, HAGHL, MRPL53, MGAT5, ADARB1, PPP1R26, B3GALT6, MAP1LC3B, TBC1D2B, ZNF652, TMEM163, SNUPN, HMGA1, CPNE7,
SKP1, KPNA2, ATP2B3, CD59, UBL4B, BRD2, TMEM139, SPOCK2, THRSP, TNRC6C, MAT2A, ADD1, MAST1, GRIK1, ATAD3A, GSE1, MMP25, ACOT8, PTMA, NFE2L2, UQCRHL, MAN1A2, SLC48A1, CACNA1S, RLIM,
PEX12, PRKAR2B, DENND4B, CHKA, MRTFB, UBB, PPHLN1, ATRIP, CYP39A1, PPP6R3, ATXN2, WDR88, TBC1D9B, MIA2, USP5, AP2A2, SIPA1L3, CTDSP1, FBL, SHC2, CDC37L1, HINT1, PSMB2, CFAP210, SIRT1,
EEF2K, RAPSN, MAP3K5, TUBA1B, IQCK, GATA2, TMEM203, BICD1, PHF11, NEGR1, JPH1, PUSL1, MMP23B, WDR37, ECH1, SMU1, CIB4, KCNIP4, CBX7, ZBTB46, ATP5PD, ERFE, NECTIN1, PTGES3L, SBDS,
HACD1, IDE, ZBTB38, PRKACB, TMEFF1, HSPA12B, TRIM22, AKNA, SMYD2, TRIAP1, RBBP4, CPA5, APOL2, MED13L, PRDX2, HADHA, KLF3, MYRF, RBM28, TUBGCP4, NPLOC4, EFL1, SPRED2, CAVIN3, PUS7,
KCNK5, PHC2, CA9, UBTF, MPZ, ATXN7, SCEL, RBM17, RIMS1, ACOT12, CFAP298, NCAM2, MASP2, APOBEC1, ISLR, KLF14, CEP72, SIPA1, MAPRE2, TRIM69, SLC25A20, ANP32A, ATN1, HSPBP1, HOOK3,
KLHL35, BRME1, PLEKHM2, SLK, SMIM13, TMEM106B, TRIP13, GPBAR1, DRC10, CRIPTO, MPND, NOSIP, EHD1, DOCK7, DPF1, CHST12, SATB2, CCDC125, USP42, HNF1A, WDR24, UBP1, DHRS11, FLNB, CIZ1,
INHBC, CENPA, ZNF358, TTLL8, PTEN, MRM2, KCNJ13, NKAIN3, COPG1, MAN1C1, SHOC1, MCM6, APEH, TRIM17, HSPD1, MATCAP2, VPS28, HNRNPU, UPP1, GPAA1, MRI1, SSB, FAM174C, RNF141, GLYR1,
SKI, ZNF257, CBY1, TMEM42, ITGAL, STOM, SDC3, INTS10, PLXNA4, RARG, NCAPD2, C18orf21, SAT1, PARVA, TBC1D13, MOSPD3, CCDC194, WAC, VANGL1, ANGEL2, CTCF, MRPL33, RPL3, MCRIP2, MYLIP,
MESP1, TRIP6, OR5W2, DLGAP3, ETNK1, B3GNT2, SLC35B4, SIGIRR, CNTLN, SRPRB, USP25, TRAP1, TEX261, SLC25A28, FSCN1, CDC42BPB, TTYH3, CEP192, KMT2B, UQCR11, HTRA3, OAF, SLC7A1, C1RL, SYNDIG1L,
FAM187B, CYTH3, NKIRAS2, SGPP1, PRKACG, OPN4, FIMP1, CNN2, PRMT7, MAGI3, CBX3, TEAD3, HAPLN3, SON, BCL2L2, WASHC5, C16orf86, LIMD1, TSFM, IDH3A, CDC34, RTN3, PCF11, SLC7A3, CHAC1,
C2CD2, TMCO1, ARHGEF3, USP34, PSMG3, POLD1, FREY1, ARL4A, LPGAT1, PRRT1B, UBL4A, MTMR14, GRIN2C, DHCR24, IGFBPL1, FOXI3, CENPT, CRMP1, SMCO2, CASP7, HAL, MAPK8, OVOL3, ALKBH4, ITGA5,
PDE8A, TSKU, KLF10, TRIM71, C9, ANKRD6, POMT1, NUTF2, RSRP1, CLPP, TRMT1, ANAPC16, NEMF, IL12RB2, EMILIN3, ARHGAP21, CLYBL, TXLNG, VWA3A, SLC66A1, VSIG10, OR1N2, HINT3, ACTG1, CMBL,
AAAS, DIPK1B, GSDME, UBALD1, DNMBP, PDE3A, PXMP4, INPP4A, RAB13, TAF4, CTNND2, GRHPR, SFT2D3, LMBR1L, UBE2F-SCLY, WNT16, NTM, SEMA4C, TTC21A, ERAP2, GALNT9, TINF2, NOXA1, TTLL13, TDRD3,
DNMT1, CBFB, SUMF2, ACSBG2, PCLAF, OTUD4, PAM16, REEP1, GPR75, DENND5B, TSLIG2, KLF2, PCOLCE, ENTPD5, ZNF775, ERLEC1, EFCAB13, ZC3H10, KCNB1, UBE2H, HYOU1, DRG2, INSYN2A, BAP1, CCNL1,
ZBTB48, IRF2BPL, ADAMTS2, RASD2, ZSWIM7, OTOA, MAPK9, TNFRSF6B, PRPF39, VCP, IMPA2, UBN1, PPAT, PABPN1, ACOT9, CASP2, CABLES2, RTEL1-TNFRSF6B, ASH1L, BTBD9, XPO6, GFI1B, UBL5, FAF1, SOX15,
CLEC17A, COBL, MSI1, NFKBIA, B4GALT5, CTSA, PRKRIP1, SLC25A39, CDC25C, POLR3K, UPP2, MFN1, TRAF7, JSRP1, APH1A, ANP32B, ZNF511, TMCC2, CEP63, TLE3, SWAP70, WDR4, TMEM170A, ARL14EP, CDCA7L,
FRA10AC1, MKX, RIC8B, KCNH3, IGDCC4, SLC20A1, RNF225, DERA, IL6ST, NIT2, DRC8, AGO1, NKX1-1, SEMA4B, SLC25A42, MTIF2, RPS6KA1, RFLNA, BAP18, H2BC21, ZNF721, NOM1, XXYLT1, PLAC8, EXOSC7,
CCDC138, RFX7, SMARCA4, FHL3, HACL2, DCAKD, SCRN2, ARID3C, PRDM15, RDH5, UTP4, FOXK1, PMEPA1, PSD3, GPR137C, PTP4A1, CUL7, SPTAN1, TRIP4, FCHO1, PPM1M, CACNB1, GPSM1, NCOR2, YY1,
ZFP69B, ACP2, RNF144A, EXOC3, WWP2, FASN, NCS1, ENSA, NMUR1, FAM89A, TYMP, RBMX, LETMD1, KAZALD1, TLE5, KMT2D, C10orf67, TNFRSF10B, ZBTB9, ANKRD33B, SETBP1, TSPAN1, SH3BP4, ACOT11, LINC02914,
RWDD2B, SUSD4, PLD1, OVCA2, LRRC41, PIK3CB, TEFM, FHL2, TAF15, FER, PSME4, RNF123, NRG3, C5orf24, PREP, PHF1, MBTPS1, NFYB, SLC25A5, H2AC25, SEMA4D, DCUN1D2, LRRC10B, ADAP2, RBM22,
ITGB5, MIIP, ZNF18, LCTL, AQP11, CSGALNACT2, ZNF410, E2F1, XKR4, ADCY6, H2AJ, CEBPA, CLDN6, SLC5A11, GRID2IP, DDX42, LARP6, RAB8A, NOL4L, NUDT19, CYP27C1, PTP4A2, PACS2, PPCDC, ALKBH7,
TUT1, CDK6, TMEM186, CLDN16, NSUN5, SPAG4, PLCZ1, PRR36, TRIM46, IRF1, BTG1, RAB40C, NSRP1, BET1L, ZBTB8B, ZNF764, ANKS1B, GNB2, INPP5A, NDUFS8, C3orf70, SNRPD1, PLPP5, MYO1C, CPNE1,
PPP1R21, CHAF1A, TMEM78, PTDSS1, CUX2, KNG1, NOC4L, MEX3B, DHRS7, MXRA8, ZMAT3, DUSP2, SHLD2, VKORC1L1, NTN1, TIGD1, CIROZ, NAA38, ZNF574, WNK2, TMTC1, PKD1L3, PTBP3, RPL26, TRAPPC9,
PKM, SRRT, TSPAN4, XPO1, SLMAP, BCAN, SERPINA12, RPL35, CCT7, MFSD6, WARS1, OGDH, PITX1, B4GALNT3, CRACD, RAB11A, PTGES2, CASC3, YPEL5, SVBP, AGO2, ATP13A3, PTTG1IP, NUDT4B, C12orf76,
EFCAB7, FOXD1, ARHGAP28, SEC13, DMXL1, ATP6V0E1, PSMD4, ERFL, HOXA13, HTRA2, ZNF546, NLE1, PLD6, BCL9L, IDI1, GNG13, ACTR5, SRXN1, NHSL3, IRS1, HMGCS1, CALR3, H1-10, NDUFA2, SNAPC1,
UEVLD, RASGEF1B, FOXO6, DHH, ERAP1, CELF6, SMIM24, RTEL1, PAN2, ZNF7, GAREM1, HNRNPDL, FAM131A, TMEM263, SLC25A34, FNDC5, TPCN1, ARL6IP1, MGAT3, SRR, USP21, HMG20B, MGRN1, TRA2B, ADI1,
CBX6, HCAR1, SERTAD3, FBXL16, AKNAD1, TOB2, HDGFL3, GART, CRBN, C11orf68, CASK, ASB3, KLRC4-KLRK1, LARP1, INO80E, LRRC71, SLC39A1, FYN, CYRIB, GAPDH, TSPAN14, CRAMP1, SNRPG, PRKCI, ZNF841,
TSSK6, ILF2, NR4A1, DCHS1, ABAT, UGGT2, MAD2L1BP, NUP210, RBAK-RBAKDN, THAP11, TNFRSF12A, ABHD17C, GPR26, FNIP1, IPO4, MON1A, LAMA5, MYL12A, SOWAHA, OTOF, GGA2, ENG, NBEAL2, GOLT1A, LZTS1,
WNT2B, ERBB2, PRKAR1B, MTERF1, SPPL3, FRMD1, RFK, TPI1, PLEKHB2, HAT1, ST3GAL6, H2AC4, PLAUR, CHD7, NECTIN2, WDR11, ANXA2, PHTF1, CD4, ILDR2, IMPA1, RNF126, LRRC14, ERGIC3, KAT6B,
HMGCL, SCD, CDC7, PDHB, KCTD12, SNRK, FIS1, ZFAND5, WDR70, F11, MYO3A, RPP25L, DPCD, AHNAK2, SLC6A19, TRIT1, WNT9A, PAGE4, CCDC183, RGS19, EME2, CTSK, ITGA8, TTC17, KDM5B,
MYCBP2, C1orf53, HSPA1A, GNB4, PDIA5, LMBR1, PFKFB3, SMIM10L1, AP1G1, SLC27A5, ZC3HAV1, PRKAA2, SPTY2D1, PHLDA2, P3H3, LMNB2, ARHGEF33, DENND2C, NKRF, VAMP1, ZBTB34, ANKRD16, WSCD2, SLC37A1, FOXJ2,
EIF3G, PFN3, WEE1, NR2C2AP, TMEM177, SORT1, IRX5, DENND6A, MAVS, C12orf71, KCNG2, USP2, ATP2A3, SYNGR3, IKBKB, KCNA7, TAL2, TAF9, TNNT1, ADRA2C, SEC61B, BLTP3B, STARD3, NPAS2, MLYCD,
PXMP2, SFRP1, CFAP100, AIP, HIP1, TYMS, ZNF35, LRP8, COMMD2, APPL1, ANKRD40, TARBP1, EXT1, PLXND1, ATP1B3, LSM7, CEMP1, LEMD2, CHML, SPNS2, GRINA, ATXN7L1, ARPC1A, MTHFD2, POU3F1,
WDR87, PDPK1, CKS2, CELF5, SCCPDH, ZNF598, TRAF2, STARD9, H2BC9, DPP8, ZNF398, KBTBD13, GIPC2, GAA, CSGALNACT1, MRPL49, MAP3K12, NDRG1, MORN5, EIF5A, SMIM39, GLRB, PSMD3, EMSY, LPCAT3,
PHF20, MOB1A, ACTN2, EPB41, ST20, NELFB, SURF6, AXDND1, DDX19A, HERC6, PTPN23, NXNL2, XPO7, SLC35D2, BSCL2, AFMID, SP3, LEMD3, ERCC3, PHPT1, HSBP1L1, DNMT3L, PIERCE2, TBC1D16, TP53INP2,
POLR3D, CDT1, NONO, STX12, SMAGP, ADAMTS1, NAA80, L3MBTL1, MRPL20, ANTKMT, RPS6KA3, MAZ, SLC16A3, PTK7, ZC3HC1, NAA60, FAM53B, EIF3B, SF3A3, ZBED8L, FGD5, CARMIL2, ALPP, RIT1, GAL,
HSF1, FAM120A, GEMIN6, DENND5A, SLC38A10, PTPA, ALG3, ALDH1A3, LCOR, HGH1, CDKN1A, SNAPC4, CFAP43, TEDC2, ZER1, ALDH7A1, RESF1, LAMB1, DCST2, ANXA3, PRR14, FKBP8, LDHD, CSRNP1, GMPR,
SHOC2, SLC39A13, HYCC1, CERS3, CCL26, PSMD8, FBXO21, PPP1R35, EPHA2, SYT1, ITPR2, TBC1D8, HINFP, SERP1, THOC7, STX10, DVL2, NEK8, TOR3A, FBXO38, MSL2, INAFM2, DBN1, BMP8B, AP5S1,
TOMM20, HOXD8, FRS3, GPI, THNSL1, ZC3H14, TMEM70, TRAF3, BRD3OS, TNKS2, EXOSC5, NELFCD, NABP2, DVL3, TMEM151A, FBXO43, NSD3, ESYT2, ANG, MTMR9, CLPX, JUN, HORMAD2, EIF4E2, HES4,
BRSK2, ACTR3B, TSC1, ATP8B1, KLHL36, ZNF746, PSMD2, ARSF, ADAM23, DDX27, ZFP1, GNAQ, PSMD14, CPN2, RIOK3, BOD1, CORO2B, ZBTB25, MN1, ZRANB1, SERTAD4, THBS1, MED15, CERK, CDCP2,
FOXK2, CSAD, ARID1B, LRRC7, CPNE2, AKAP1, MARVELD3, DIP2B, LURAP1, ATP5F1D, BCORL1, TPBGL, RSAD1, DEK, RNPS1, METTL1, H2BC15, WDR82, CNKSR2, NRBP1, TMC1, NALF1, ACVR1B, EZR, KIF3C,
GNAI1, FBXL17, GATAD2A, PTGS2, NCAPH, B3GALT4, EIF2S2, GRIK3, CLP1, FOXN4, PRELID1, PRKAR1A, IFNAR1, RBM25, ATP13A1, TSHZ2, SCYL1, ZFX, SET, MST1R, MTSS2, TBK1, RPS19, EGLN3, ATAD2,
LPIN2, GRAMD1C, ZNF787, CCNA2, FAM222A, CMPK1, PIK3CA, RAD51, UGDH, HSP90AA1, LIMCH1, MTAP, GEMIN5, IFFO1, OTULIN, MOB3C, ACAA1, BBOF1, LONRF1, C19orf67, FAM90A1, GFOD1, PSMF1, CDH1, SETD1A,
ERCC2, PUS1, RPL6, SLC9D1, GSTO2, NUF2, PHF21A, CYP11A1, MRTFA, CUL2, KHDC3L, NOD2, KIDINS220, RETREG1, XRCC2, ZBTB1, TMEM74B, FEM1A, IGDCC3, EIF2D, CTH, EVC2, SLA2, TNFSF9, PDGFB,
SEC23A, GNPNAT1, BRI3, EFR3B, C2orf92, PLXNB3, BPTF, PPP1R1C, UBE2E2, SENP7, WIZ, HPS1, GDF6, TMEM238, ADAMTSL5, EDF1, TRIP12, SPIDR, MXD4, NDUFS7, CTPS1, STYXL1, CASKIN2, PPP1R3D, SH3GLB2,
STK25, HECTD1, VPS35, NEURL2, PREB, NR1H3, RREB1, ZCWPW1, PFN1, RAB34, ELK3, ZUP1, UBXN11, RBAK, MAD1L1, SLC2A1, OR2M2, USP16, G0S2, CLIC4, NT5DC4, MCOLN1, FOSL2, ZBTB7B, YY1AP1,
NOB1, SERTAD1, ZNF414, EFEMP2, NDUFV3, RPL41, ORAI2, TFAP2C, TNFSF14, ZAR1, SLX9, LRP4, KIF1A, TSR3, JPH2, PSD4, KLHDC9, EIF2A, TPK1, SULT4A1, CENPB, TMEM132A, TBC1D12, CRELD1, MARK1,
GET3, CIDEC, KDM3B, MAP3K10, CHRDL2, TNFRSF1B, SLC7A6OS, CZIB, ENHO, LAP3, BMP2K, TMEM132C, KIF1C, MAMDC4, KDM2A, ARID2, PODXL2, ZNF280C, FSBP, CGN, RBM15, SEC16A, NOS1AP, CCNI, NCOA1,
UBC, SYF2, ETNK2, KCNA6, CT62, DTYMK, MAP3K6, MMP24, CCN1, IAH1, AARSD1, VPS37D, NQO1, CEBPG, SLC25A10, RPL19, PLSCR4, CSTPP1, H2AC7, PDS5A, REP15, AHCYL2, HELB, POM121, RCCD1,
RNF183, OGFRL1, TMEM132D, TMEM271, RCOR2, RPL27, EPB41L1, RBM33, ETV3L, IKBKG, TTI2, STX5, CENPN, KLF16, MBD6, SIRT7, DHX33, SLC60A1, MDC1, ACSF3, UBTD2, POLDIP3, RFXANK, ATP13A4, FBXL14,
ALDH3A1, NUP98, ZDHHC8, DGAT2L6, S100A11, P2RX2, EVI5L, MORC3, PLXNA3, MRPS10, ACAP1, SPOCK3, UBOX5, EIF4H, STYX, CREG2, FUBP1, MT2A, FTL, NOTCH1, TEX44, XRCC3, GTSF1L, ITPRIPL2, RPS6KB2,
SH3KBP1, ZZEF1, FBXL8, RTN4IP1, SNX2, CAPNS1, RGL1, SH3BP5, EPRS1, LRP5, DYNC1LI2, RIC8A, SNED1, ITGAV, KLC2, ERRFI1, TLE7, TM2D3, TSPAN33, CDK9, FGFBP1, ALKBH2, NAPEPLD, DMWD, CUEDC2,
SS18L1, HBP1, AGPAT2, FKBP4, CDKN2C, USF2, RAPGEFL1, ENPP1, FBXW11, ZFAND3, WDR74, ZSCAN29, CHTF8, C11orf52, GALM, TEX22, GNG10, POLD3, SLC75A1, EPAS1, GRIN1, MEX3D, SLC12A3, ODR4, ARNT2,
EIF1B, HIGD2B, DDX1, LEKR1, KAT5, SLC43A2, SAMD10, PARP2, RASGEF1A, SPHK2, DSG2, MISFA, AKAP7, UBXN4, ANKHD1, SUMO1, RWDD1, SCAMP4, CRTC1, ZBED4, TEX9, PDLIM2, GPHA2, PAXIP1, CNPY4,
POU4F1, DAO, HDHD2, FOXF1, ELAC2, DNLZ, SETX, DMTN, MORN1, PRICKLE3, LRIG1, CRTC3, KLHL17, ZFHX3, PEX1, PHF3, FADS2, TAGLN3, FAR2, CATSPERZ, CFAP36, SLC39A3, STUB1, TMEM201, MSX1,
PHF21B, H2BC11, CORO1B, IRF3, ZNF337, PSMB4, RGL2, PTPN3, ZNF14, VAV3, WDR41, SMIM38, RC3H1, CNR2, ASMTL, BCS1L, DOCK9, PPM1A, TOB1, CUL9, PRRT4, JMJD8, SSH2, STKLD1, ARHGAP4,
EXOSC3, STT3B, PSMB6, MAP1LC3C, PPP4C, ZFPM1, KCNF1, DCTN5, TUBA4A, SLC2A14, DLG4, FZD9, AMPD3, BCL2L1, RPAIN, REPS2, POLR3C, DNAI1, SPINDOC, SLC30A2, PRR15, ID1, ST7, PKP1, ZBTB7C,
EARS2, PSCA, CLCN2, SAMD4A, PRR7, ASAP2, HAUS8, PDP1, UQCRH, MNT, CD320, TEAD2, PLK5, MKI67, GPRIN1, NDUFB1, ARL14, SLC35A3, VPS16, SEC23IP, MYL6B, SPATA12, FBXW5, ENO3, MSLNL,
H2AZ2, SLBP, LHFPL4, ZNF584, SPPL2B, COQ10A, LRRC8A, ST8SIA2, PRKG1, HDAC2, RPS27A, AEN, ZNF768, KLC1, PSMG2, NDUFS3, UBR3, CHN2, PLPP6, IGF2R, CELSR1, ACHE, WBP1, ANO6, TUBG2,
JUNB, CHSY1, RAC1, SMIM29, CHD8, DLX2, DLAT, TENT2, KCNK3, TMEM131L, TMCC1, SLC39A14, TTC16, TAPBPL, ST7L, MSL1, CNBP, PPP2R5B, RAD17, PRR35, ZBTB42, CYBC1, ME3, HIVEP3, VMA12,
HMGN3, ZNF8, ZDHHC23, COLGALT2, USP24, RPUSD3, RPL18, SACK1B, PDE10A, TSC22D1, ITGB8, SMPD1, SF1, TLN2, GRID1, TRAK2, DOCK3, SNX1, DPF2, TRIM24, IFI35, PIK3R2, ST3GAL4, ITPRID2, SMAD2,
ARFGEF3, INTS11, CGREF1, SLC35E1, MAP2K2, PITPNM1, PIP4K2A, DAZAP2, PMPCA, ABCB10, CALR, YTHDF2, CERS2, DCTN1, H3-4, CLIP1, BATF2, GET4, UNCX, PLAAT4, DAG1, SENP8, AGO3, IER5L, CSTA,
EIF5, DYNC2I1, TTF1, GRM2, CIPC, NRARP, CACNG7, PACSIN3, PC, POMK, PPTC7, SAMD4B, KIFAP3, GNG12, PSMD13, STX16-NPEPL1, LAMP1, NR3C1, C2orf68, CSK, AP4B1, FOXC2, SEMA3F, ZNF215, CEBPZOS,
SLC4A11, UCKL1, RABGGTA, ZYG11A, ACADM, RPSA, FDXR, BAD, EEF1D, OSER1, SGPP2, PRDM2, SOBP, OTX1, NENF, ECE1, TRAPPC10, MANBAL, ANKRD60, ADIPOR2, HSPE1-MOB4, RHOC, PRKCB, NOL3, NSD2,
RAB1A, SLC35A2, UTS2R, OCEL1, CPTP, DPEP2NB, NANS, GPR21, FDX2, CYP51A1, PDCD4, DSTYK, GARRE1, DUSP5, NSL1, ANK1, CMC1, RNFT2, NPAS1, IFI6, KRABD2, SWSAP1, AMIGO1, TLCD3A, ENKUR,
USP30, CCDC71L, RAB11B, UBE2J2, COMP, KDM3A, FAM171A2, ZFAND2B, CTXND2, TOP1MT, CCDC18, RHBDD1, COPS6, PTPN2, PRAM1, RPL18A, ADCK1, TRAK1, SOCS3, RPL7L1, OSBPL5, SLC4A10, PITPNM2, SUCO, SNRNP48,
NMT1, GOT1L1, AKAP5, ZNF853, LATS1, PXDC1, CRTAC1, SLC22A15, DCAF8L1, CDKL1, CFAP161, GGA3, TAF1C, TACC2, MESD, RNF145, RICTOR, UACA, MRPL12, KRAS, TASP1, EIF4B, CNKSR1, TMPRSS6, TSPAN5,
PPM1L, PLEKHF2, HDAC9, SARAF, P3R3URF-PIK3R3, ABLIM2, ALDH5A1, ILKAP, SYNJ2, STAR, CALN1, SLC27A4, ATP2B1, EPS15L1, DNAJC11, DRAM1, CHAMP1, RAD23A, SQSTM1, SDE2, CCNT2, AK1, CCNL2, DDX39A, TAF1A,
EZH2, CELF1, REXO1, ABCA3, ELAPOR2, LRRFIP1, CHDH, ECI1, CILP, CLHC1, SLC7A4, THNSL2, SULF2, SCAND1, DRAP1, CNBD2, NPAS3, OSBPL9, HTRA1, SHISA8, PDE3B, GNA11, KCNJ4, PARP3, C8G,
BMP2, FAM124A, KDM4A, IMPDH2, BNC1, NECAB2, H2BC5, GDNF, SENP3, SLC17A5, B4GALNT1, KCNK9, PAQR6, TMEM62, GUSB, PRPF6, ENKD1, PHACTR4, IHH, IBA57, CDKN1C, IGFBP4, ZNF609, RPL13A, SREBF1,
ZNF513, TBC1D31, C15orf40, NACC2, ZNF296, PDXDC1, ATP11A, DNM2, CCDC88A, RERG, SWT1, TESK1, ARHGAP29, CEP170B, DUT, BMI1, NEIL2, LCAT, SCMH1, ENAH, DDX47, MSH6, ZNF34, GOLGA2, PLBD2,
RNF19B, SLC11A1, MEF2A, MYC, C17orf75, RPLP1, MUL1, ADGRG2, BMAL2, CLEC4E, PIGR, EIF3J, NALF2, TREX1, LSM10, PTPRS, CHST11, APCDD1, MBOAT2, CAB39, LRP2BP, CSNK2A2, RCN1, DHRS13, ENO2,
PSPH, PIP5K1C, KIRREL1, ANO1, SCRIB, MAPKAPK2, FERMT2, BICDL1, EVI5, KLHDC7B, SELENBP1, IPO13, DIS3L, CCDC78, GSR, CRTAM, DST, MEGF6, AVPI1, RBBP8, C19orf44, KIF9, RPS20, GLRX2, RABEPK,
LPAR1, CEP120, EIPR1, ULK1, GSG1L, WDR59, CCDC92, PARK7, RHCE, EMILIN2, TBL1XR1, CRYZL1, RAB3IL1, HECTD4, S1PR2, ST8SIA6, PITPNA, FAM131B, FOXD2, KANSL3, CD300A, NUDT8, ESRP2, ARFRP1, VWC2,
GEN1, IGF1R, POLR2L, GATA4, KMT2C, CRIM1, FLNC, CCN3, XRCC5, AGBL5, DERPC, RGS5, B4GALNT4, CANX, PDCD7, SLITRK5, GTF2A2, RASAL3, RNF216, STAG1, L3MBTL2, MACF1, MAPK8IP1, MTURN, FLYWCH2,
TRMT112, SELENOS, POLR3B, GPR152, HUS1, UBE4B, POLR2A, IGSF6, ARL6IP4, SORL1, BMP8A, NFE2, ABHD15, PCNT, DGCR8, ITGA9, MSH3, ATP6V1E2, MAP4K2, ALDH2, BCL7C, MAP3K3, GABRG3, ID2, ARHGAP32,
LRRC39, MEI1, CALB2, KIF22, KATNAL2, PTAR1, FKBP1B, STRN, MAT2B, RUSC1, YPEL1, AQP5, NPEPL1, CFAP184, SPATS2L, BMP1, SHD, NDOR1, METTL9, CHCHD7, ACTN1, TDRD9, TTC6, TMEM190, ZNF157,
YRDC, PLAAT1, FARSA, KXD1, KRIT1, HAMP, RIMBP2, GDA, MTG2, SPSB2, VHL, CERS5, NTRK1, IFT140, ABI2, TTC31, WDR35, MRPL57, IFI30, SPRY2, GBP1, NR6A1, SNX10, MDH1, ATG9B,
AKIRIN1, PHOSPHO2, AURKC, CBFA2T2, DYNC1H1, RAB5IF, C1QTNF12, RSPO4, POPDC1, TOMM6, MRPL43, NHSL1, ANGPTL4, ZIC2, PTGS1, POLE, ZFYVE21, PDXP, HNRNPL, B3GALNT1, PGBD3, LPAR2, CDHR3, PTPRH, COX5A,
PAX3, PHB2, SOX1, KCNQ4, SPEG, NATD1, FMOD, FBXO31, SNN, LSR, PI4KB, ZNF367, ARL8A, SMCHD1, PALS2, SLC4A3, NT5DC3, CLRN1, ANAPC5, FUS, GRK6, C9orf43, LEPROTL1, FN3KRP, CNPPD1,
WDR6, SERGEF, IVNS1ABP, CDK13, CEP19, IL18R1, TCERG1L, RTN4, COL6A2, EMC10, EXD3, EXOSC6, ILF3, CAMSAP3, CD72, LYSMD3, RABL6, AGPS, STAU1, SFT2D2, TPT1, DGKI, EDEM1, DSN1, GXYLT2,
SEC62, MXD3, GNPTAB, RAP1GAP2, CELF4, NFIC, SHB, SLC35F6, ADAP1, AURKAIP1, HSPG2, DUSP10, AIRE, G3BP1, NUCB1, CSNK1D, CTF1, MLX, LAX1, MYL11, MRPL39, MT1HL1, HTR6, FANCC, SCPEP1,
INTS15, SUFU, WIPF3, B3GAT1, RAB10, LGI2, SLC25A1, POLM, UBAP1, CAPRIN2, MET, TTC28, PITPNC1, ING5, MAEL, TECR, RAB41, GPR137B, EPHA4, TMEM50B, FAIM, PIK3R6, MED28, TAS1R3, BRF2,
U2AF2, DYRK3, NRXN2, TRIM28, VPS37C, RGS6, IDH3B, RAB11FIP1, COTL1, HSPE1, SDHA, CDK5R1, NMNAT1, IKZF1, MYH9, RHOT2
